BL2666 (HDAC2)
Homo sapiens, Harmonizome dataset NURSA Protein Complexes

Set type: protein complex
Association: protein-protein complex associations by identification of protein in complex recovered using IP-MS
Measurement: protein complex by immuno-precipitation followed by mass spectrometry

Genes (162):
IQGAP1, SEPTIN9, GATAD2B, TRIP13, H2BC10, DLAT, GTF2I, ELAVL1, PARP1, MIER1, LDHB, MBD3, RBBP7, HSPB1, HOOK2, NUMA1, RPL19, CALR, RPL7, RPS25, TAF13, LARS1, EIF4G1, HSPA6, SF3B3,
HRNR, TUBA3E, MTA2, TUBA1C, MSH6, RPL11, RIF1, RPS3, DDB1, NUCLEOLIN, NAGLU, NPM1, FBXO22, TOP2A, JUP, SEPTIN2, RPS7, HELQ, HNRNPU, ANXA2, EIF4A3, ANXA1, EEF1D, RPS8, RPL23A,
SPAG9, RACGAP1, MBD2, SNRPB2, EEF1G, H2AC8, RPL13, EIF4A1, EPRS1, CHD4, RCOR1, VAT1, DDX39A, KIF11, PHF21A, DLST, ACTC1, HSPA1L, CCT5, DSP, CCT7, SRP14, KDM1A, HDAC1, DARS1,
TUBB2A, HSPA2, DHX15, RARS1, HSP90AA1, HSPA1B, FEN1, RPLP0, RBBP4, GAPDH, MYL12A, MTA3, RPL29, PCBP1, U2SURP, XRCC6, ALDOA, RPL35, RFC2, SCAF8, FAM161A, MATR3, ACTB, VIM, PPIA,
DSG1, HNRNPK, DDX5, RPL10A, CCT8, CAND1, RPL14, PCBP2, TUBA1B, MYH9, HNRNPAB, CCT4, RPS23, DCD, TUBB6, IARS1, SUGP1, CCAR2, HDAC2, HSP90AB1, RBMXL1, HNRNPA1, RPS4X, TUBB7P, API5,
RPS24, MTA1, EEF1A2, SNRPD3, WWC2, HNRNPC, RPLP2, EIF4A2, DHX9, H1-1, DDX17, RPL3, TOP2B, RPL7A, LYZ, HSPA5, RPA1, FUS, NDRG1, TUBB, RPL18A, RPL34, GATAD2A, TNPO2, EEF1A1,
PRDX1, RPS18, RPS27A, HSPA8, U2AF1, TUBB4B, PTBP1, HSP90B1, SF3B1, DNAH2, RSF1, HNRNPH2
